Disease: toxic shock syndrome
Species: Mus musculus
Database: Alliance of Genome Resources disease annotations
Description: A commensal bacterial infectious disease that results in infection, has material basis in Streptococcus pyogenes or has material basis in Staphylococcus aureus, which produce toxins that are absorbed systemically and produce the systemic manifestations. The infection has symptom fever, has symptom rash, has symptom hypotension, has symptom multiorgan failure, has symptom desquamation, has symptom vomiting, has symptom diarrhea, has symptom headache, and has symptom nonfocal neurologic abnormalities.
Identifier: DOID:14115
Synonyms: toxic shock; toxic shock syndromes; TSS
Parent terms: is a commensal bacterial infectious disease; is a Sepsis
Evidence codes: IEA electronic annotation

Associated genes (47):
- A2m (alpha-2-macroglobulin): implicated via orthology, IEA based on A2m (Rno)
- Ace (angiotensin I converting enzyme): implicated via orthology, IEA based on ACE (Hsa)
- Adm (adrenomedullin): implicated via orthology, IEA based on Adm (Rno)
- Adrb2 (adrenergic receptor, beta 2): implicated via orthology, IEA based on ADRB2 (Hsa)
- Cckbr (cholecystokinin B receptor): marker via orthology, IEA based on Cckbr (Rno)
- Ccl12 (C-C motif chemokine ligand 12): marker via orthology, IEA based on CCL2 (Hsa)
- Ccl2 (C-C motif chemokine ligand 2): marker via orthology, IEA based on CCL2 (Hsa)
- Cd274 (CD274 antigen): marker via orthology, IEA based on CD274 (Hsa)
- Elane (elastase, neutrophil expressed): implicated via orthology, IEA based on Elane (Rno)
- Eno2 (enolase 2, gamma neuronal): marker via orthology, IEA based on Eno2 (Rno)
- F2 (coagulation factor II): marker via orthology, IEA based on F2 (Hsa)
- Grk2 (G protein-coupled receptor kinase 2): marker via orthology, IEA based on GRK2 (Hsa)
- H2-Ea (histocompatibility 2, class II antigen E alpha): marker via orthology, IEA based on HLA-DRA (Hsa)
- H2-Eb1 (histocompatibility 2, class II antigen E beta): marker via orthology, IEA based on HLA-DRB1 (Hsa)
- H2-Eb2 (histocompatibility 2, class II antigen E beta2): marker via orthology, IEA based on HLA-DRB1 (Hsa)
- Hmox1 (heme oxygenase 1): implicated via orthology, IEA based on Hmox1 (Rno)
- Hspa1b (heat shock protein family A (Hsp70) member 1B): implicated via orthology, IEA based on HSPA1B (Hsa)
- Ido1 (indoleamine 2,3-dioxygenase 1): marker via orthology, IEA based on IDO1 (Hsa)
- Ifng (interferon gamma): marker via orthology, IEA based on IFNG (Hsa)
- Il10 (interleukin 10): implicated via orthology, IEA based on IL10 (Hsa)
- Il19 (interleukin 19): marker via orthology, IEA based on IL19 (Hsa)
- Il1rn (interleukin 1 receptor antagonist): implicated via orthology, IEA based on IL1RN (Hsa)
- Mbl2 (mannose-binding lectin (protein C) 2): implicated via orthology, IEA based on MBL2 (Hsa)
- Mc2r (melanocortin 2 receptor): marker via orthology, IEA based on Mc2r (Rno)
- Mif (macrophage migration inhibitory factor (glycosylation-inhibiting factor)): implicated via orthology, IEA based on Mif (Rno)
- Mir155 (microRNA 155): marker via orthology, IEA based on MIR155 (Hsa)
- Mir494 (microRNA 494): marker via orthology, IEA based on MIR494 (Hsa)
- mt-Nd1 (NADH dehydrogenase 1, mitochondrial): implicated via orthology, IEA based on MT-ND1 (Hsa)
- Nfkbia (nuclear factor of kappa light polypeptide gene enhancer in B cells inhibitor, alpha): marker via orthology, IEA based on Nfkbia (Rno)
- Nos2 (nitric oxide synthase 2, inducible): implicated via orthology, IEA based on Nos2 (Rno)
- Nppc (natriuretic peptide type C): marker via orthology, IEA based on NPPC (Hsa)
- Pdcd1 (programmed cell death 1): marker via orthology, IEA based on PDCD1 (Hsa)
- Proc (protein C): implicated via orthology, IEA based on PROC (Hsa)
- Ptx3 (pentraxin related gene): marker via orthology, IEA based on PTX3 (Hsa)
- Ren1 (renin 1 structural): marker via orthology, IEA based on REN (Hsa)
- Ren2 (renin 2 tandem duplication of Ren1): marker via orthology, IEA based on REN (Hsa)
- Sell (selectin, lymphocyte): marker via orthology, IEA based on Sell (Rno)
- Serpinc1 (serine (or cysteine) peptidase inhibitor, clade C (antithrombin), member 1): implicated via orthology, IEA based on SERPINC1 (Hsa)
- Serpine1 (serine (or cysteine) peptidase inhibitor, clade E, member 1): implicated via orthology, IEA based on SERPINE1 (Hsa)
- Serpinf1 (serine (or cysteine) peptidase inhibitor, clade F, member 1): marker via orthology, IEA based on SERPINF1 (Hsa)
- Serping1 (serine (or cysteine) peptidase inhibitor, clade G, member 1): implicated via orthology, IEA based on SERPING1 (Hsa)
- Sftpb (surfactant associated protein B): implicated via orthology, IEA based on SFTPB (Hsa)
- Tbxa2r (thromboxane A2 receptor): implicated via orthology, IEA based on Tbxa2r (Rno)
- Tfpi (tissue factor pathway inhibitor): implicated via orthology, IEA based on TFPI (Hsa)
- Thpo (thrombopoietin): marker via orthology, IEA based on THPO (Hsa)
- Tnf (tumor necrosis factor): marker via orthology, IEA based on Tnf (Rno)
- Trem1 (triggering receptor expressed on myeloid cells 1): marker via orthology, IEA based on TREM1 (Hsa)
